Organism: Rattus norvegicus
Source: Alliance of Genome Resources disease annotations
Evidence codes: IEA electronic annotation

Associated genes (1):
- Fzr1 (fizzy and cell division cycle 20 related 1): implicated via orthology, IEA based on FZR1 (Hsa), fzr (Dme)

Disease: developmental and epileptic encephalopathy 109
A developmental and epileptic encephalopathy characterized by onset of various types of seizures in the first months or years of life that has material basis in heterozygous mutation in the FZR1 gene on chromosome 19p13.
Identifier: DOID:0070378
Synonyms: DEE109; FZR1-RELATED CONDITION
Parent terms: is a autosomal dominant disease; is a developmental and epileptic encephalopathy
